Organism: Danio rerio
Source: Alliance of Genome Resources disease annotations
Evidence codes: IEA electronic annotation

Associated genes (1):
- slc26a2 (solute carrier family 26 member 2): implicated via orthology, IEA based on SLC26A2 (Hsa), Slc26a2 (Mmu)

Disease: diastrophic dysplasia
An osteochondrodysplasia that has material basis in abnormal cartilage development due to mutations in the SLC26A2 gene which results in short limb dwarfism.
Identifier: DOID:14687
Synonyms: DD; Diastrophic dwarfism; DTD; SULFATE TRANSPORTER-RELATED OSTEOCHONDRODYSPLASIA
Parent terms: is a autosomal recessive disease; is a osteochondrodysplasia; is a Dwarfism
